# EFM-192C

Organism: Homo sapiens
Source: Harmonizome dataset Klijn et al., Nat. Biotechnol., 2015 Cell Line Gene Expression Profiles
Set type: cell line
Association: gene-cell line associations by differential expression of gene across cell lines
Measurement: gene expression by RNA-seq

High expression (1330):
THTPA, DCAF13, ACOT2, PPM1J, ABHD12, HEATR4, DHTKD1, CDK16, PREX1, ACOT1, PYCR3, OXR1, ITPK1, MIR3610, COQ6, SPATA20, IBA57, ZNF706, ZBTB42, NUDCD3, GTPBP6, ZBTB10, ATP6V1C1, ARSD, GSTM3,
NBN, PITPNA, PURB, ATAD2, DHRS4, NINJ1, ZHX1-C8orf76, ZZEF1, C8orf76, UBR5, DERL1, LOC100131347, RARA, NTAQ1, ANKRD40, TRPV1, GSTM1, TAF2, MVK, DPH1, TBC1D31, PAXX, GINS1, RSAD1, DDX56,
MRPL13, TYW2, SGSM2, TBK1, DNAJC27-AS1, BLVRA, FZD6, FASTKD4, EMC9, SLC25A1, GJD3, CPNE3, CHRNB1, ZHX2, FAM151B, LUC7L3, SYNE4, RNF139, FAM91A1, ZHX1, NME1-NME2, WASHC5, NME2, DSCC1, NME1,
POLD2, LOC100506634, MIR4657, MTBP, CHD3, UTP18, COA1, PLXDC1, NDUFB9, TOB1, ZFYVE21, TRPS1, ATP5MC1, POLN, UBE2Z, SQLE, LOC100506282, STX16-NPEPL1, SLC25A32, MYORG, TSLIG3C, MSL1, NSMCE2, TMEM65, TACO1,
MTSS1, RAB30-DT, RBBP7, DPM1, SLC43A2, PDK2, PLIN5, ACSL1, DNM1L, TATDN1, EPN3, RAD21-AS1, SECTM1, MOCS3, SYT15, SMARCD2, LRATD2, KAT7, ANGEL1, NPEPL1, OVCA2, ULK2, SETD1B, STARD10, CNOT12,
EXD3, CASC3, KBTBD7, MAGIX, LOC100505771, XYLT2, PEBP1, MIPEP, AZIN1, DYNC2I2, RPL19, TMEM121, POLR2K, TMEM70, MESP1, INE1, LEMD3, EMC2, LOC283335, USP9X, ARRDC1, CCDC47, SNF8, ABHD11, ZNF704,
GP1BA, OTUD6B-AS1, NDUFAF6, THRA, BLTP3B, MED1, TGFBR1, ADCY6, ZNF337, TRIM3, MMAB, SLC25A11, HPX, AKT1, GREB1, WIPF2, WBP1, APRT, DCAF11, ABCC5, SREBF1, UBA1, MRPL27, MIR4701, IVD,
ZMYND11, FUNDC1, MIR548AA1, CAND1, ALDH6A1, SPOP, MMUT, FBXL20, RAD21, MIR548D1, YARS2, MIR3615, TTC39A, SLC2A4RG, PHB1, LHPP, IRF2BP1, CSTF3, CISD3, MTERF2, CCDC78, STAU1, KLHDC9, MCCC1, MOAP1,
DLST, SMARCE1, ADPRHL1, GGN, CWC25, RNF167, RGS9BP, METRN, ARHGAP10, INPP5K, MMAA, CYB5D2, TSTD1, NPDC1, JMJD4, FSCN2, CLUH, TMEM254-AS1, MED24, UTP23, STPG3, UFSP1, TMEM238, URGCP, LINC00235,
RMDN1, DECR1, SHPK, TMEM254, ALAD, MAP3K3, URGCP-MRPS24, GAMT, GALT, MRPS24, TSKU, PGAP3, ARFIP2, MCCC2, VAPB, STPG3-AS1, PIP4K2B, PSMD3, CDK12, WAC-AS1, LOC100130093, SPAG9, H2BC21, PCF11, ORMDL3,
CIAO3, PBX1, WWOX, GUCA1B, GPD1L, EIF3H, COX6C, YBX2, PTPA, ACTA1, TBC1D30, GATB, MRPS2, AKT2, UBALD1, BBS1, RUSC1, SMYD4, RAE1, ZNF83, NRAV, LIAT1, RAB22A, NUBP2, GNG13,
RIOX1, OGDH, GSTZ1, SLC25A10, KICS2, SPAG1, ENY2, STRADA, MAN1B1-DT, CALCOCO2, LOC100505620, GOLGA2P5, STX16, MAF1, EMC6, SPRYD4, EBAG9, ETNK2, ABCA2, MYO15A, WDR31, CNOT2, TMEM192, SAPCD2, PSMB3,
PIGQ, H2BC18, ESRP2, CREB3L4, WWP1, TSFM, LOC730081, OPLAH, LOC100507316, TMEM107, POC1B, MFAP3L, DDX42, MZF1, PPP1R16A, COX14, RAB18, THEM6, ZFTRAF1, LOC100506753, CFAP53, CRAT, C1orf35, ZNF552, PXMP4,
RRM2B, ATPAF2, FAM120AOS, EVL, ENDOG, CYC1, PCGF2, FLYWCH2, OSBPL9, PURA, LYSET, EXOC3-AS1, SHARPIN, NHERF1, ARHGAP39, LOC153684, CCDC97, UNG, RBSN, HDAC11, DNLZ, ZNF350, JMJD8, RPP25L, HAGHL,
BBOF1, SUDS3, GPAA1, EPM2AIP1, PELI3, GORASP1, PLCE1, OVGP1, NXPH4, CENPU, MAP2K4, PRKAG1, POLR2J4, GRHPR, STUB1, PGRMC2, ANKRD46, IPPK, EGLN2, GP6, INO80B-WBP1, SYAP1, ZNF512B, PDF, UBP1,
PSMC5, AP1G2, GRIN1, INTS5, ATP9A, LOC100130548, FCSK, PRRT3, CSTF1, XPOT, RAB30, NAT1, GUK1, TBL1X, HID1, GRB7, MATK, UQCC3, MRPL24, DHRS4L2, TINCR, GMEB2, FRS2, SLC35B1, ARFGEF2,
NCOA3, DNAJC30, MAPK3, NRBP2, BCKDK, ZNF497, TBC1D9, TGFB3, ARHGAP24, STARD3, CARD14, CSAD, PILRA, GRINA, RPL19P12, BLOC1S3, RITA1, PMPCA, AK8, CCNE2, ERBB2, USP46-DT, DBNDD1, L2HGDH, PPP1R37,
PLEKHF2, NOP9, KIFC2, H2BC20P, PTGR2, OGFOD2, NBPF14, PAPLN, DCST2, ADIRF, ANKRD42, LRP3, DDX54, LOC390806, ZNF580, SH3GLB2, TMEM187, FOXN3-AS1, ADIRF-AS1, ZFP41, TCAP, CDC6, PVT1, PIGO, MIR4728,
FGFR4, CCDC87, ZBTB4, RHPN1, SLC38A1, MMP25, ZNRD2-DT, ZNF688, NUP107, RAB1B, DNAJB12, CFAP157, D2HGDH, SSNA1, MIR4749, MIEN1, GABPB2, FASN, UAP1L1, FLJ37035, MRPL49, CCDC125, CERS4, DNAAF8, OSGIN2,
KNDC1, SNORD49B, C21orf58, RXYLT1, CTPS2, CCNP, EHMT1, TMEM11, ALDH4A1, JPT2, REEP5, CRIP2, NLGN3, LOC100507419, MED11, TATDN2, SELENBP1, SCYL2, ZMIZ2, GLRX5, RAD54B, CEACAM19, SYNGR2, ABCC6, SUOX,
SUFU, ZER1, E4F1, LMOD1, TRUB2, PITPNA-AS1, SMCR8, LRRC59, FECH, TRMT61A, RAB4B-EGLN2, FXR2, ENDOV, RILPL1, RAD51C, MIEF2, BCKDHA, TSEN34, TPRN, IGSF3, DGKZ, TXLNG, CFAP70, NAPA, PGAM2,
RNF19A, SEC16A, TOM1L2, SNX27, LOC645405, LOC100287808, EBPL, MIR4695, SSPOP, CRACR2B, ZNF816-ZNF321P, RASGRF1, CHMP1A, PPP1R13B, RIPK2, PEX2, ITPKC, PARP2, VIRMA, LRSAM1, TEX14, ACAD10, METTL16, KDM7A-DT, PPP1R10,
LDHD, SDHA, BICDL3P, H2AZ2, BCDIN3D, AKR7A2, ERVK13-1, CYB561, ZNF652, KDM6A, H3C10, LRTOMT, PPP1R9B, TESK1, ZNF329, ACTR1B, DCTN3, PPP1R3E, ZNF321P, RPL23, HADH, XRRA1, CCER2, GLI4, CSE1L,
LONP2, EAPP, A1BG, SAC3D1, TTLL5, ANAPC2, LRRCC1, NDUFC1, CNNM3-DT, INPP5J, WNT9A, GDPD3, PGP, ARMH3, PEX39, ATP2A3, ASIC3, ZSWIM7, SLC27A3, DBNL, DEPTOR, TCEANC, ZFP64, AIFM1, BRF1,
CREBZF, RPUSD1, RABGAP1, METTL1, NEBL, DHRS4-AS1, TOP2A, CACNB1, ZMYND10, NHERF2, TMEM164, IARS2, SCART1, SLC25A4, IDI2-AS1, CBX2, NDST2, BCDIN3D-AS1, ELAPOR1, PDPR, CCDC183, GPT, DRG2, TTYH1, NPC1L1,
UBAP2, KRT8, MRPL32, ACADSB, KDM6B, ZNF623, ETFDH, MRPL57, LOC143666, GSDMB, UBE2V1, ZNF517, NDUFB10, LRRC69, LOC100507131, CAPS, BORCS6, ZBTB45, FBXW4, H2BC8, C8orf82, GGPS1, ARHGAP35, RAB3D, TKFC,
GSTM2, PIP4P1, ECHS1, REEP6, MAPK15, RAB11FIP3, LIN7B, ALDH3B2, TTC21A, MICU2, SLC49A3, GNPNAT1, CIPC, ZNF778, COX6A1, AMY2B, KLHDC2, C9orf163, IQSEC1, ZFX, IRX5, TMEM86A, NINL, SELENOO, LARGE1,
DCAF4, FRAT2, EPPK1, C19orf73, SRSF9, ANKRD9, PITRM1, CELSR1, CELSR2, TOP6BL, SUSD2, TMEM150C, TMED4, ACAD9, PXMP2, COX10, COQ4, ARFIP1, H1-10-AS1, NFS1, MSRB2, PGAM5, DAB2IP, EME1, RABGGTA,
NDUFB1, RAB35, PADI2, LOC100506730, DDX51, EOLA1-DT, ANKRD16, IPO4, H4C8, FOXH1, PRORP, POMT1, ADAT3, NT5M, LTC4S, OBSL1, NAAA, ANKRD52, SYT7, PPM1H, XPNPEP3, TRIB1, SEPHS1, TEDC1, RGS11,
PRDX3, SMG6, DOLK, NAF1, GSK3A, IFT140, YEATS4, RWDD2A, TMBIM4, ITGAE, SNAP47, RABL2A, PRDM4, PUF60, PAQR6, BAG5, DARS2, FAM161B, MMEL1, HRAS, SDSL, USP38, RAET1E-AS1, CASZ1, RECQL4,
PPP1R26-AS1, CCDC183-AS1, LOC100131691, EEF1D, SYNGR1, SHTN1, CFAP206, TRPM4, CFAP73, DBT, ZC3H10, TLK2, FARP1, CRABP2, PTPN1, XBP1, NOXA1, GLTPD2, RAB4A, DAAM1, USP30, MTERF3, NOXRED1, CXorf38, TYSND1,
ARF1, ACKR2, GATA3, YWHAZ, NDRG2, AGAP11, TIGD5, IL17RE, STON1-GTF2A1L, RNF114, SCUBE3, PKMYT1, ANAPC7, URAHP, PEDS1-UBE2V1, MRPL43, LRRC24, RNF187, FBXO21, PWWP2B, ULK1, COLQ, EFCAB11, PDXDC1, TUBGCP2,
PTOV1, FBF1, NDUFAF3, PDPK1, LOC100288798, SIAH2, FBXO46, ANAPC5, MRPS16, CACFD1, ACSF2, SEPTIN8, PTRH1, PTCHD3P1, SLC39A11, MAN1A2, GLE1, CCDC154, PIK3R3, TFAP2C, TNFRSF18, CHCHD5, TNK2-AS1, HPS6, H2AJ,
DENND2D, MED14, BRK1, TOB1-AS1, UFSP2, ACSF3, SLC26A1, NBPF10, KLHDC1, ZNF433, ADAMTS13, TRAPPC1, GRIP1, TMEM80, PIP4K2C, STYX, TSEN54, SCD, FTSJ3, MRPL38, MBTD1, DMAC2L, SCAND1, LRBA, DHRS4L1,
GRTP1, MAN1B1, ZNF7, ZBTB11-AS1, PTPMT1, LYRM9, FAM53C, ZFYVE19, EPN2, COG8, SAXO6, ABCC11, TMEM268, PRR5-ARHGAP8, MTERF4, TECPR2, ZNF467, RNASEH2C, OXSM, ERGIC1, SMIM14, TMEM141, DRC4, LOC100652972, FCGRT,
B3GNT4, KRABD3, SETD6, UCK1, RAB5B, LINC00999, DCST1, GOLM1, SLC35D4, RAB40C, BCAS4, YY1, SMAD1, NANOS1, SLC35A3, ZNF613, PITRM1-AS1, SLC35E3, PRPF8, STON1, VPS9D1, SLC9A3, LOC100287329, TBC1D9B, RAD23B,
ZNF615, PTGES2, AGO2, CORIN, UBR7, CAMTA2, CAMK2B, IL17RC, FKBP3, ING2, DLEC1, CIDEB, PCBD1, PYGM, OSR2, A1BG-AS1, TSNARE1, SENP3, DDX27, SDR39U1, MPDU1, SURF1, SKP1, PUS1, SYBU,
TMEM44-AS1, AVIL, DNAJA4, NAPA-AS1, YPEL3, RIPOR3, CRNDE, MT-CO2, UBE2D4, NR2F6, ALKBH5, TESMIN, EPS8L1, RPS6KB2, FAM53B, SAMD10, MAPK8IP2, TRAPPC6A, LRRC27, WDR26, RPP38, ZNF324, VPS13D, S100A14, ZNF707,
ADM2, NDUFB6, CISH, MRPL53, ALDH8A1, ANAPC15, ALG1L1P, MSI1, ZNF888, SNORD118, PHEX, FANCG, LOC100129924, DRP2, MFSD8, LOC100131564, PITX1, POLE, MARVELD3, DDX3X, TEX264, POLM, HSPB1, C8orf33, LRRC14,
SLC6A9, METTL3, SYTL4, NEURL1B, CA12, PPIA, DCAF4L1, SETD7, LOC283038, PCCA, PUDP, SURF2, GALNT6, ATP6V1G1, CCT2, LOC283922, DDX20, WDR5, TRIM45, UBQLN4, LOC100288152, RHOB, ABHD18, RAB26, ATG2B,
ZNF251, ZNF213, IDI1, IRF2BPL, MCM9, PIGM, LIN37, ARL1, FRAT1, LYPD3, CDADC1, DCAF10, PRPF6, PPM1A, SNHG19, BRI3BP, DCAF7, FKBP4, SACK1H, MAL2, ZNF446, MIMS2, CBX4, PTPN3, PNPLA7,
TTC19, CCDC57, NANS, WDR20, ELF2, H1-10, ATG16L2, ZBTB26, RAB15, RABL6, CIZ1, PLIN4, LOC113230, TMED2, NUDCD1, LOC100287837, ASB8, COMMD5, JUND, SLC35A4, HMCES, ANKFY1, YKT6, EFNA3, DIABLO,
FBXO25, PLCH1, OAT, CS, MIR570HG, PAFAH1B1, RNPC3, ABCB9, ZNF385A, SIVA1, ASB13, ASMTL, IDH3G, RPS6KL1, LAMTOR2, KLHL35, WDR97, ANKRD23, ABAT, COA4, WDR5B, TNXB, NVL, HIPK3, CCDC40,
ODF2, DTNB, AMZ1, RNF31, SPACA9, ENTPD6, ZNF444, COL2A1, ZNF664, MIR4667, TRAFD1, PFKFB1, ESPL1, VMAC, UBAC1, LOC100507291, ESRP1, SMARCC2, RHPN1-AS1, LOC81691, ATP5F1C, ADAM15, KCTD3, SLC7A2, SDHC,
LCT, PNCK, CFAP43, NR4A2, CLBA1, C1orf122, CUTALP, SAP30L, DNAJC22, SPRYD3, FHDC1, ASTN2, CCDC7, ZNF250, AKR7A3, ARHGEF39, TRAP1, UNC119B, COG4, NENF, CARNMT1, TRIQK, NAA38, COX11, HOMEZ,
MRTFB, TIMM17B, WAC, PIGZ, ACSS1, CDC42BPG, PFDN4, NUDT2, UQCRFS1, TMEM134, NCBP3, FBXO32, EMP2, GSTM4, WARS2, HAGH, ABCB10, DNAJA3, PCK2, ZNRF1, LOC646214, EXD2, ACER3, KIAA1217, INTS8,
VWA5B2, C9orf152, FAIM, DHX34, AKR7L, SLC25A28, MACROD1, RGL2, PAOX, PDCL3, C7orf25, ZNF844, ZNG1B, PSCA, TP53INP1, MED22, ASMTL-AS1, HAUS4, TCP10L, RNF10, QRICH2, MIR4722, REEP4, ZNF816, VPS13B,
PAIP2, MPP7, H2AC13, IGFBP4, NEIL1, ERBB3, TMEM63B, IQANK1, TMEM106C, NBPF15, ATP2C2, SERTAD3, OXLD1, MAPKAPK5-AS1, LINC01023, TXNDC16, RABIF, TMEM203, ECHDC2, REEP1, HIP1R, DPM2, NMRAL1, INPPL1, TNFRSF10C,
ZC3H3, NOTCH2NLA, ACVR2B-AS1, ALDH9A1, OVOL3, ECI1, KREMEN2, PHLDB3, MBD6, EMSY, VTI1B, PSMD9, ESYT1, CDNF, SPAG7, LINC01003, RALGAPA1, MARVELD2, SCRIB, CMTM4, C2orf92, TCTA, SRM, PPA2, TDP1,
ANK3, PDHB, GARNL3, TRAF2, GON7, UBE3B, ATG101, DENND6B, SPSB3, ZNF76, NELFB, FOXO6, CHAMP1, ADCK1, CELF3, KRT18, TOM1L1, PROZ, LMTK3, ZNF702P, EXOSC6, EIF2S3, C1orf162, CAMKK1, PEX11A,
SNAPIN, PDXDC2P, DOC2A, MUC1, NUP214, MIGA2, ZNF607, AOC3, CARNS1, CUEDC2, POC1B-GALNT4, SWSAP1, UQCC4, LRRC8E, LRR1, PRXL2B, LINC00482, DDX23, CNTROB, DCXR, NBPF1, SMYD2, FGD3, HMG20B, CMYA5,
CASP7, SLC51A, MAGED2, MIR4707, NUMA1, IFT43, PDHX, MRPS7, GPR157, KIF24, MROH1, ISOC1, SERINC4, CDIPT, ZNF839, SLC39A9, BRD3, REXO4, SNED1, PHYH, GPHN, LIG1, RDH12, S100A16, ARHGAP33,
TSPYL1, GID4, MAZ, MRPL55, CCDC22, ZNF217, TMEM94, PLAC8L1, SLC2A11, MRPS25, CUEDC1, PIAS4, ZNF833P, DNHD1, MED29, TMEM229B, MALAT1, OXA1L, SENP6, ARPC5L, TSC22D3, SCOC, TMEM185A, TPD52, PRMT9,
REPS2, SUGT1P3, TENT5B, TNFSF13, BOLA1

Low expression (285):
JRKL, CCDC82, KLHL7, UBL7, RBP5, MINDY3, HSD17B1, IFI27L2, NUP42, SLC12A6, SIK3, PSPH, POLR1F, DIPK2A, KBTBD2, ZNF23, ARSK, GNPDA2, HCG27, GPRASP1, ZBTB20, SP4, BACH1, VPS41, PAQR3,
POT1, C1RL-AS1, SYNRG, RALA, CASP9, SNX11, SNHG6, MED8, CHIC1, MRAP, YAE1, MAP7D3, TMX4, SEPTIN7, NGRN, GOSR2, ATP6V1C2, SUGCT, CWC22, CYP4V2, CD83, PHC1, RP9, APAF1, TTPAL,
SNORD87, ATAT1, PDIA6, BBS7, MSRA, ITCH, DSTNP2, EDEM2, PARP3, SKAP2, C1RL, TMEM33, DHX35, LPCAT4, HOXA5, ECHDC1, TGS1, RPS6KA3, ZNF655, LOC100130691, RNF216P1, WSB1, C12orf60, ANKMY2, ETV5,
TAS2R20, GPRASP3, LTA4H, THYN1, RAG1, AKIRIN1, MEIS2, NMB, GPR3, HYOU1, BBS9, C1GALT1, HSD17B11, AEN, BFAR, CCDC126, IWS1, ARHGAP42, MAD1L1, TOMM7, CCNDBP1, TP53TG5, CNP, CNTLN, ARMCX3-AS1,
MCMDC2, USP42, HERPUD2, CCT6A, BTN3A1, NUP54, UGGT1, MIR4775, POLR2F, PRKCA, MAPK6, LINC02693, L3MBTL3, IGF2BP3, IFNGR2, HYCC1, NUDT6, CLSTN3, SEC61G, PGF, ELAC1, RNF216, GPRASP2, ZBTB18, AASS,
SMARCAD1, UBA6, RPL13P5, METTL21A, SIPA1, AIMP2, TM2D1, OSBPL3, BID, HDAC8, SERPINB8, KDM4D, AMDHD1, TRAK1, CDK13, HUS1, STK4, SNX8, FAM229B, JAK3, MRPL42P5, FOXK1, ZDHHC4, SPRED1, CALR,
VPS33B, NFE2L1, LYSMD4, PMS2CL, TMEM182, HLA-J, LDHB, NUS1, PDIA4, POLR2M, SIRAL1, PMAIP1, DDX47, MTX2, WIPI2, OPN1SW, HSPA13, ZNF19, ETV6, NFE2L2, DDOST, UBASH3B, GAL3ST4, ZNF12, HMGN4,
DPYSL2, TRA2A, GLA, KRAS, PIGK, PLEKHO2, DLGAP1-AS2, IL27RA, DNAJB11, DCTD, CTNNBL1, CHD2, POLR3GL, GNA12, CDS2, KLHL2, PROS1, ARAP1, AGPS, TEKT4P2, CCDC93, PGPEP1, CRIPT, CHST12, DUSP19,
STARD3NL, ADPGK, ZDBF2, CRYZ, NEMP2, GMIP, SLC35C1, MTREX, ATP5F1EP2, KHDC1, MTCL3, WNT3, MTRFR, GLRX, ZSCAN12, FASTKD2, PRDM1, SUPT3H, FAABTP, GADD45A, ARHGEF2, DPY19L1P1, CELA2B, M6PR, DPY19L1,
RPE, AGO1, PHF14, TOMM34, RBM7, MT1F, RAG2, ARMCX3, PACRGL, RILPL2, TRDMT1, CCNYL1, YWHAB, MAP3K7CL, FLT3LG, PCDHB10, ARAP1-AS2, AIDA, BET1, ANP32E, IFNAR2, PLCXD2, NT5C3A, HPS5, CRYBB2P1,
DYNC1I2, DERA, CCT8, AMN1, GDPGP1, ZNF391, MALSU1, CREB5, LCLAT1, HAUS6, SYS1-DBNDD2, ASAH2B, ABCC4, HMG20A, INTS13, CCDC32, AKIRIN2, IL10RB, ETS1, MKLN1-AS, TMEM39B, HSPBAP1, FGF2, EMG1, TRIM5,
LAMA2, ZSWIM6, WDR12, HOXA3, SYS1, ELK3, SCLY, GART, CLASP1, PLCL2
